Organism: Schizosaccharomyces pombe
Source: Gene Ontology annotations
Aspect: biological process
Evidence codes: IMP mutant phenotype

Genes annotated directly (1):
- rgf2 (RhoGEF for Rho1 Rgf2): involved in, IMP PMID:19189958

Further genes annotated to more specific terms (1):
- rho1 (Rho family GTPase Rho1)

GO term: regulation of ascospore wall beta-glucan biosynthetic process
Any process that modulates the rate, frequency or extent of ascospore wall beta-glucan biosynthetic process, the chemical reactions and pathways resulting in the formation of beta-glucans, compounds composed of glucose residues linked by beta-D-glucosidic bonds, found in the walls of ascospores.
Identifier: GO:0060622
Parent terms: is a regulation of cell cycle process; is a regulation of fungal-type cell wall beta-glucan biosynthetic process; is a regulation of reproductive process
Regulates: regulates ascospore wall beta-glucan biosynthetic process
Child terms with annotated genes: regulation of ascospore wall (1->3)-beta-D-glucan biosynthetic process (2)
